Curated Gene Ontology annotations of one organism (part 4 of 5)
Evidence codes: EXP inferred from experiment; IC inferred by curator; IDA direct assay; IEP expression pattern; IMP mutant phenotype; IPI physical interaction; ISS sequence or structural similarity; NAS non-traceable author statement; TAS traceable author statement

hematopoietic progenitor cell differentiation (biological process, GO:0002244)
- TGFB1: involved in, ISS

hematopoietic stem cell migration to bone marrow (biological process, GO:0097241)
- GAS6: involved in, ISS

hemopoiesis (biological process, GO:0030097)
- FLCN: involved in, ISS

hepoxilin biosynthetic process (biological process, GO:0051122)
- GSTM1: involved in, ISS

high-density lipoprotein particle assembly (biological process, GO:0034380)
- APOE: involved in, ISS

hippocampus development (biological process, GO:0021766)
- SCT: involved in, ISS

histamine catabolic process (biological process, GO:0001695)
- HNMT: involved in, ISS

homocysteine metabolic process (biological process, GO:0050667)
- DPEP1: involved in, ISS

homotypic cell-cell adhesion (biological process, GO:0034109)
- MIP: involved in, ISS

hormone biosynthetic process (biological process, GO:0042446)
- CYP17A1: involved in, ISS

hyaluronan catabolic process (biological process, GO:0030214)
- TGFB1: involved in, ISS

hydrogen peroxide biosynthetic process (biological process, GO:0050665)
- SOD1: involved in, ISS

immune response (biological process, GO:0006955)
- Q920K4 (Ferritin): involved in, ISS

immunoglobulin mediated immune response (biological process, GO:0016064)
- CD19: involved in, ISS

in utero embryonic development (biological process, GO:0001701)
- FLCN: involved in, ISS
- IGF2: involved in, ISS

inflammatory response (biological process, GO:0006954)
- HRH1: involved in, IDA PMID:10493819

inflammatory response to antigenic stimulus (biological process, GO:0002437)
- HMGB2: involved in, ISS

inner ear development (biological process, GO:0048839)
- KCNQ1: involved in, ISS

insulin-like growth factor receptor signaling pathway (biological process, GO:0048009)
- IGF1: involved in, ISS

interleukin-10-mediated signaling pathway (biological process, GO:0140105)
- IL10: involved in, ISS

interleukin-15-mediated signaling pathway (biological process, GO:0035723)
- IL15 (Interleukin-15): involved in, ISS

interleukin-3-mediated signaling pathway (biological process, GO:0038156)
- FCER1G: involved in, ISS

intermediate-density lipoprotein particle clearance (biological process, GO:0071831)
- APOE: involved in, ISS

intestinal absorption (biological process, GO:0050892)
- KCNQ1: involved in, ISS

intestinal stem cell homeostasis (biological process, GO:0036335)
- PLA2G2A: involved in, ISS

intestine smooth muscle contraction (biological process, GO:0014827)
- A3RL34: involved in, ISS

intracellular copper ion homeostasis (biological process, GO:0006878)
- APP: involved in, ISS

intracellular iron ion homeostasis (biological process, GO:0006879)
- SOD1: involved in, ISS

intracellular pH elevation (biological process, GO:0051454)
- CFTR: involved in, ISS

intracellular signal transduction (biological process, GO:0035556)
- FLCN: involved in, ISS
- TGFBR1: involved in, ISS

intracellular water homeostasis (biological process, GO:0009992)
- SCT: involved in, ISS

intrinsic apoptotic signaling pathway (biological process, GO:0097193)
- BAX: involved in, ISS
- MLLT11: involved in, ISS

intrinsic apoptotic signaling pathway in response to DNA damage (biological process, GO:0008630)
- BAX: involved in, ISS

ionotropic glutamate receptor signaling pathway (biological process, GO:0035235)
- APP: involved in, ISS

left/right pattern formation (biological process, GO:0060972)
- MEGF8: involved in, ISS (happens during embryo development)

leukotriene B4 metabolic process (biological process, GO:0036102)
- Ptgr1: involved in, IDA PMID:11733004

leukotriene biosynthetic process (biological process, GO:0019370)
- LTA4H: involved in, ISS

leukotriene metabolic process (biological process, GO:0006691)
- LTC4S: involved in, ISS

lipid metabolic process (biological process, GO:0006629)
- PNLIPRP2: involved in, IDA PMID:8939760
- APOD: involved in, ISS
- ACOX1: involved in, ISS

lipoprotein biosynthetic process (biological process, GO:0042158)
- APOE: involved in, ISS

lipoxin A4 metabolic process (biological process, GO:2001302)
- Ptgr1: involved in, ISS

locomotory behavior (biological process, GO:0007626)
- SOD1: involved in, ISS
- OPRK1: involved in, ISS
- APP: involved in, ISS

long-chain fatty acid biosynthetic process (biological process, GO:0042759)
- LTC4S: involved in, ISS

long-chain fatty acid metabolic process (biological process, GO:0001676)
- ACSL1: involved in, ISS

lymph node development (biological process, GO:0048535)
- FADD: involved in, ISS

lysosomal lumen acidification (biological process, GO:0007042)
- GRN: involved in, ISS

lysosomal transport (biological process, GO:0007041)
- PSAP: involved in, ISS
- GRN: involved in, ISS

lysosome organization (biological process, GO:0007040)
- GRN: involved in, ISS

mRNA transcription by RNA polymerase II (biological process, GO:0042789)
- C5AR1: involved in, ISS

maintenance of blood vessel diameter homeostasis by renin-angiotensin (biological process, GO:0002034)
- AGTR1: involved in, ISS

maintenance of lens transparency (biological process, GO:0036438)
- MIP: involved in, ISS

manganese ion transmembrane transport (biological process, GO:0071421)
- HRH1: acts upstream of or within, IDA PMID:10998353

mast cell degranulation (biological process, GO:0043303)
- GRP: involved in, ISS

maternal behavior (biological process, GO:0042711)
- OXTR: involved in, ISS

mating behavior (biological process, GO:0007617)
- APP: involved in, ISS

melanosome organization (biological process, GO:0032438)
- APOE: involved in, ISS

melatonin biosynthetic process (biological process, GO:0030187)
- AANAT: involved in, ISS

membrane depolarization (biological process, GO:0051899)
- SLC6A4: involved in, ISS

membrane hyperpolarization (biological process, GO:0060081)
- CFTR: involved in, ISS

membrane protein intracellular domain proteolysis (biological process, GO:0031293)
- TGFB1: involved in, ISS

membrane repolarization (biological process, GO:0086009)
- KCNQ1: involved in, ISS

mesenchymal cell differentiation (biological process, GO:0048762)
- BMP2: involved in, ISS
- TGFBR1: involved in, ISS

mesenchyme migration (biological process, GO:0090131)
- ACTG1: involved in, ISS
- ACTA1: involved in, ISS
- ACTA2: involved in, ISS
- ACTC1: involved in, ISS

methylation (biological process, GO:0032259)
- HNMT: involved in, ISS

miRNA-mediated gene silencing by inhibition of translation (biological process, GO:0035278)
- DDX6: acts upstream of positive effect, ISS

microglial cell activation involved in immune response (biological process, GO:0002282)
- GRN: involved in, ISS

microtubule cytoskeleton organization (biological process, GO:0000226)
- GAPDH: involved in, ISS

milk ejection reflex (biological process, GO:0060156)
- OXTR: involved in, ISS

mitochondrial fragmentation involved in apoptotic process (biological process, GO:0043653)
- BAX: involved in, ISS

mitochondrial fusion (biological process, GO:0008053)
- BAX: involved in, ISS

mitotic G1 DNA damage checkpoint signaling (biological process, GO:0031571)
- CCND1: involved in, ISS

mitotic spindle organization (biological process, GO:0007052)
- ILK: involved in, ISS

monoatomic cation transport (biological process, GO:0006812)
- HTR3A: involved in, IDA PMID:9463477

motor neuron migration (biological process, GO:0097475)
- VEGFA (Vascular endothelial growth factor A): involved in, ISS

multicellular organismal-level water homeostasis (biological process, GO:0050891)
- CFTR: involved in, ISS
- SCNN1A: involved in, ISS

muscle cell cellular homeostasis (biological process, GO:0046716)
- SOD1: involved in, ISS

myeloid cell homeostasis (biological process, GO:0002262)
- SOD1: involved in, ISS

necroptotic signaling pathway (biological process, GO:0097527)
- TNF (Tumor necrosis factor): involved in, ISS

negative regulation of B cell proliferation (biological process, GO:0030889)
- IL10: involved in, ISS

negative regulation of CD8-positive, alpha-beta T cell differentiation (biological process, GO:0043377)
- SLC4A2: involved in, ISS

negative regulation of CD8-positive, alpha-beta T cell proliferation (biological process, GO:2000565)
- SLC4A2: involved in, ISS

negative regulation of DNA-templated transcription (biological process, GO:0045892)
- TP53: involved in, ISS
- BMP2: involved in, ISS
- TGFB1: involved in, ISS
- GAS6: involved in, ISS

negative regulation of ERK1 and ERK2 cascade (biological process, GO:0070373)
- FLCN: involved in, ISS

negative regulation of G protein-coupled receptor signaling pathway (biological process, GO:0045744)
- Adrb2: involved in, ISS

negative regulation of Rho protein signal transduction (biological process, GO:0035024)
- FLCN: involved in, ISS

negative regulation of T cell migration (biological process, GO:2000405)
- APOD: involved in, ISS

negative regulation of T cell receptor signaling pathway (biological process, GO:0050860)
- Thy-1: involved in, ISS

negative regulation of TOR signaling (biological process, GO:0032007)
- FLCN: involved in, ISS

negative regulation of Wnt protein secretion (biological process, GO:0061358)
- OPRM1: involved in, ISS

negative regulation of actin filament severing (biological process, GO:1903919)
- MYH9: involved in, ISS (has input UniProtKB:P13020)

negative regulation of activation-induced cell death of T cells (biological process, GO:0070236)
- FADD: involved in, ISS

negative regulation of adenylate cyclase-activating G protein-coupled receptor signaling pathway (biological process, GO:0106072)
- PDE2A: involved in, ISS

negative regulation of aldosterone secretion (biological process, GO:2000859)
- KCNK9: involved in, ISS

negative regulation of amyloid fibril formation (biological process, GO:1905907)
- APOE: involved in, ISS

negative regulation of apoptotic process (biological process, GO:0043066)
- IGF1: involved in, ISS
- BIRC5: involved in, IDA PMID:21364656; involved in, IDA PMID:20627126; involved in, IMP PMID:20727954
- A3RL34: involved in, ISS

negative regulation of appetite (biological process, GO:0032099)
- PPARA: involved in, ISS

negative regulation of axonogenesis (biological process, GO:0050771)
- Thy-1: involved in, ISS

negative regulation of biomineral tissue development (biological process, GO:0070168)
- GAS6: involved in, ISS

negative regulation of blood vessel endothelial cell migration (biological process, GO:0043537)
- TGFB1: involved in, ISS

negative regulation of bone mineralization (biological process, GO:0030502)
- AHSG: involved in, ISS

negative regulation of cardiac muscle cell apoptotic process (biological process, GO:0010667)
- Adrb2: involved in, ISS

negative regulation of cardiac muscle cell differentiation (biological process, GO:2000726)
- BMP2: involved in, ISS

negative regulation of cell cycle (biological process, GO:0045786)
- BMP2: involved in, ISS
- TGFB1: involved in, ISS
- HPGD: involved in, ISS

negative regulation of cell growth (biological process, GO:0030308)
- TGFB2: involved in, ISS
- TP53: involved in, ISS
- TGFB1: involved in, ISS

negative regulation of cell migration (biological process, GO:0030336)
- DPEP1: involved in, ISS
- Thy-1: involved in, ISS

negative regulation of cell population proliferation (biological process, GO:0008285)
- TGFB2: involved in, ISS
- BMP2: involved in, ISS
- TGFB1: involved in, ISS
- Q920K4: involved in, ISS

negative regulation of cell proliferation involved in kidney development (biological process, GO:1901723)
- FLCN: involved in, ISS

negative regulation of cell-cell adhesion mediated by cadherin (biological process, GO:2000048)
- TGFB1: involved in, ISS

negative regulation of chondrocyte proliferation (biological process, GO:1902731)
- BMPR1B: involved in, ISS

negative regulation of complement activation (biological process, GO:0045916)
- CD55 (Complement decay-accelerating factor): involved in, ISS

negative regulation of cytokine production involved in immune response (biological process, GO:0002719)
- IL10: involved in, ISS

negative regulation of cytokine production involved in inflammatory response (biological process, GO:1900016)
- APOD: involved in, ISS

negative regulation of cytosolic calcium ion concentration (biological process, GO:0051481)
- OPRM1: involved in, ISS

negative regulation of delayed rectifier potassium channel activity (biological process, GO:1902260)
- KCNE1: involved in, ISS
- Kcne2: involved in, ISS

negative regulation of dendritic cell apoptotic process (biological process, GO:2000669)
- GAS6: involved in, ISS

negative regulation of endothelial cell apoptotic process (biological process, GO:2000352)
- RAMP2: involved in, ISS
- GAS6: involved in, ISS

negative regulation of eosinophil extravasation (biological process, GO:2000420)
- PTGER4: involved in, ISS

negative regulation of epithelial cell proliferation (biological process, GO:0050680)
- TGFB2: involved in, ISS
- TGFB1: involved in, ISS

negative regulation of fat cell differentiation (biological process, GO:0045599)
- TGFB1: involved in, ISS

negative regulation of ferroptosis (biological process, GO:0110076)
- NQO1: involved in, ISS

negative regulation of fibroblast apoptotic process (biological process, GO:2000270)
- GAS6: involved in, ISS

negative regulation of focal adhesion assembly (biological process, GO:0051895)
- APOD: involved in, ISS

negative regulation of gene expression (biological process, GO:0010629)
- TGFB1: involved in, ISS
- HMGB2: involved in, ISS

negative regulation of hyaluronan biosynthetic process (biological process, GO:1900126)
- TGFB1: involved in, ISS

negative regulation of inflammatory response (biological process, GO:0050728)
- PTGER4: involved in, ISS
- GRN: involved in, ISS
- IL10: involved in, ISS

negative regulation of innate immune response (biological process, GO:0045824)
- GRN: involved in, ISS

negative regulation of integrin activation (biological process, GO:0033624)
- PTGER4: involved in, ISS

negative regulation of interleukin-1 production (biological process, GO:0032692)
- GAS6: involved in, ISS

negative regulation of interleukin-6 production (biological process, GO:0032715)
- GAS6: involved in, ISS
- IL10: involved in, ISS

negative regulation of lipoprotein lipid oxidation (biological process, GO:0060588)
- APOD: involved in, ISS

negative regulation of macrophage cytokine production (biological process, GO:0010936)
- TGFB2: involved in, ISS
- TGFB1: involved in, ISS

negative regulation of membrane protein ectodomain proteolysis (biological process, GO:0051045)
- IL10: involved in, ISS

negative regulation of microglial cell activation (biological process, GO:1903979)
- GRN: involved in, ISS

negative regulation of monocyte chemotactic protein-1 production (biological process, GO:0071638)
- APOD: involved in, ISS

negative regulation of muscle cell differentiation (biological process, GO:0051148)
- IGF2: involved in, ISS

negative regulation of myeloid cell differentiation (biological process, GO:0045638)
- HOXA9: involved in, ISS

negative regulation of myoblast differentiation (biological process, GO:0045662)
- TGFB1: involved in, ISS

negative regulation of neuron apoptotic process (biological process, GO:0043524)
- GRN: involved in, ISS
- PPARGC1A: involved in, ISS
- SOD1: involved in, ISS

negative regulation of neutrophil activation (biological process, GO:1902564)
- GRN: involved in, ISS

negative regulation of nitric oxide biosynthetic process (biological process, GO:0045019)
- OPRM1: involved in, ISS

negative regulation of norepinephrine secretion (biological process, GO:0010700)
- ADRA2A: involved in, ISS
- ADRA2C: involved in, ISS

negative regulation of oligodendrocyte apoptotic process (biological process, GO:1900142)
- GAS6: involved in, ISS

negative regulation of phosphatidylinositol 3-kinase/protein kinase B signal transduction (biological process, GO:0051898)
- FLCN: involved in, ISS

negative regulation of platelet-derived growth factor receptor signaling pathway (biological process, GO:0010642)
- APOD: involved in, ISS

negative regulation of protein binding (biological process, GO:0032091)
- BAX: involved in, ISS

negative regulation of protein catabolic process (biological process, GO:0042177)
- NQO1: involved in, ISS

negative regulation of protein import into nucleus (biological process, GO:0042308)
- APOD: involved in, ISS

negative regulation of protein kinase activity (biological process, GO:0006469)
- Thy-1: involved in, ISS

negative regulation of release of cytochrome c from mitochondria (biological process, GO:0090201)
- IGF1: involved in, ISS

negative regulation of renal albumin absorption (biological process, GO:2000533)
- GAS6: involved in, ISS

negative regulation of respiratory burst involved in inflammatory response (biological process, GO:0060266)
- GRN: involved in, ISS

negative regulation of serotonin secretion (biological process, GO:0014063)
- HTR1B: involved in, ISS

negative regulation of skeletal muscle tissue development (biological process, GO:0048642)
- TGFB1: involved in, ISS

negative regulation of smooth muscle cell apoptotic process (biological process, GO:0034392)
- IGF1: involved in, ISS

negative regulation of smooth muscle cell proliferation (biological process, GO:0048662)
- APOD: involved in, ISS

negative regulation of smooth muscle cell-matrix adhesion (biological process, GO:2000098)
- APOD: involved in, ISS

negative regulation of smooth muscle contraction (biological process, GO:0045986)
- ADRB3: involved in, ISS

negative regulation of synapse maturation (biological process, GO:2000297)
- ARHGEF15: involved in, ISS

negative regulation of transcription by RNA polymerase II (biological process, GO:0000122)
- FLCN: involved in, ISS
- BMP2: acts upstream of, ISS
- IGF2: involved in, ISS
- PDE2A: involved in, ISS

negative regulation of translation (biological process, GO:0017148)
- DDX6: involved in, ISS

negative regulation of transmission of nerve impulse (biological process, GO:0051970)
- GRP: involved in, ISS

negative regulation of tumor necrosis factor production (biological process, GO:0032720)
- GAS6: involved in, ISS

negative regulation of tumor necrosis factor-mediated signaling pathway (biological process, GO:0010804)
- GAS6: involved in, ISS

negative regulation of type II interferon production (biological process, GO:0032689)
- GAS6: involved in, ISS

negative regulation of vascular permeability (biological process, GO:0043116)
- RAMP2: involved in, ISS
- PDE2A: involved in, ISS

neural crest cell differentiation (biological process, GO:0014033)
- A3RL34: involved in, ISS

neural crest cell migration (biological process, GO:0001755)
- A3RL34: involved in, ISS

neurofilament cytoskeleton organization (biological process, GO:0060052)
- SOD1: involved in, ISS

neuron apoptotic process (biological process, GO:0051402)
- GAPDH: involved in, ISS

neuron migration (biological process, GO:0001764)
- RAC1: involved in, ISS

neuron projection development (biological process, GO:0031175)
- APP: involved in, ISS

neuron remodeling (biological process, GO:0016322)
- APP: involved in, ISS

neuronal signal transduction (biological process, GO:0023041)
- P2RY1: involved in, IMP PMID:18048695

neutrophil activation (biological process, GO:0042119)
- IL15: involved in, ISS
- Fcgr3a: involved in, ISS

neutrophil chemotaxis (biological process, GO:0030593)
- CXCL8: involved in, ISS

neutrophil-mediated killing of gram-negative bacterium (biological process, GO:0070945)
- DAO: involved in, ISS

nitric oxide biosynthetic process (biological process, GO:0006809)
- NOS1AP: involved in, IMP (occurs in regular ventricular cardiac myocyte) PMID:18337493

norepinephrine-epinephrine vasoconstriction involved in regulation of systemic arterial blood pressure (biological process, GO:0001994)
- ADRA1A: involved in, ISS

nucleotide-excision repair (biological process, GO:0006289)
- TP53: involved in, ISS

odontoblast differentiation (biological process, GO:0071895)
- TGFB1: involved in, ISS

oligodendrocyte apoptotic process (biological process, GO:0097252)
- TP53: involved in, ISS

opsonization (biological process, GO:0008228)
- C3: involved in, ISS

organelle organization (biological process, GO:0006996)
- ZP3R: involved in, NAS PMID:9139729

osteoblast differentiation (biological process, GO:0001649)
- BMP2: involved in, ISS

osteoclast differentiation (biological process, GO:0030316)
- SLC4A2: involved in, ISS

otolith mineralization (biological process, GO:0045299)
- OC90: involved in, ISS

ovarian follicle development (biological process, GO:0001541)
- SOD1: involved in, ISS

ovulation (biological process, GO:0030728)
- HPGD: involved in, ISS

oxalate transport (biological process, GO:0019532)
- Slc26a11: involved in, IDA PMID:21593449

parturition (biological process, GO:0007567)
- HPGD: involved in, ISS

peptide catabolic process (biological process, GO:0043171)
- LTA4H: involved in, ISS

peptidyl-cysteine S-nitrosylation (biological process, GO:0018119)
- NOS2: involved in, ISS

peptidyl-cysteine S-trans-nitrosylation (biological process, GO:0035606)
- GAPDH: involved in, ISS

peripheral nervous system axon regeneration (biological process, GO:0014012)
- APOD: involved in, ISS

peripheral nervous system myelin maintenance (biological process, GO:0032287)
- SOD1: involved in, ISS

peroxisome proliferator activated receptor signaling pathway (biological process, GO:0035357)
- PPARA: involved in, ISS

pexophagy (biological process, GO:0000425)
- PEX5: involved in, ISS

phagocytosis (biological process, GO:0006909)
- GAS6: involved in, ISS

phagocytosis, engulfment (biological process, GO:0006911)
- MYH9: involved in, ISS (has input collagen type I trimer)

phosphate-containing compound metabolic process (biological process, GO:0006796)
- TGFB1: involved in, ISS

phosphatidylcholine catabolic process (biological process, GO:0034638)
- PLA2G7: involved in, ISS

phosphatidylcholine metabolic process (biological process, GO:0046470)
- PLA2G2A: involved in, ISS

phosphatidylethanolamine metabolic process (biological process, GO:0046337)
- PLA2G2A: involved in, ISS

phosphatidylglycerol metabolic process (biological process, GO:0046471)
- PLA2G1B: involved in, ISS

phospholipase C-activating G protein-coupled receptor signaling pathway (biological process, GO:0007200)
- OPRM1: involved in, ISS
- HRH1: involved in, IDA PMID:10493819
- P2RY1: involved in, ISS
- OPRK1: involved in, ISS
- OXTR: involved in, ISS

phospholipase C-activating serotonin receptor signaling pathway (biological process, GO:0007208)
- A3RL34: involved in, ISS

phospholipase C-activating tachykinin receptor signaling pathway (biological process, GO:0007209)
- TACR2: involved in, ISS
- TACR1: involved in, ISS
- TACR3: involved in, ISS

phospholipid catabolic process (biological process, GO:0009395)
- PNLIPRP2: involved in, ISS

phospholipid dephosphorylation (biological process, GO:0046839)
- PLPP1: involved in, IDA PMID:18215144

phospholipid metabolic process (biological process, GO:0006644)
- PNLIPRP2: involved in, ISS
- PLPP1: involved in, IDA PMID:18215144

platelet activating factor catabolic process (biological process, GO:0062234)
- PLA2G7: involved in, ISS

platelet activating factor metabolic process (biological process, GO:0046469)
- PLA2G7: involved in, ISS

platelet aggregation (biological process, GO:0070527)
- SLC6A4: involved in, ISS

positive regulation of B cell apoptotic process (biological process, GO:0002904)
- IL10: involved in, ISS

positive regulation of CD8-positive, alpha-beta cytotoxic T cell extravasation (biological process, GO:2000454)
- FADD: involved in, ISS

positive regulation of D-glucose import across plasma membrane (biological process, GO:0046326)
- IGF1: involved in, ISS

positive regulation of D-glucose transmembrane transport (biological process, GO:0010828)
- C3: involved in, ISS

positive regulation of DNA-templated transcription (biological process, GO:0045893)
- TGFBR1: involved in, ISS
- PPARA: involved in, ISS
- TITF1: involved in, ISS
- PPARGC1A: involved in, ISS
- MLLT11: involved in, ISS

positive regulation of ERK1 and ERK2 cascade (biological process, GO:0070374)
- OPRM1: involved in, ISS
- ADRB3: involved in, ISS
- FSHR: involved in, ISS
- C5AR1: involved in, ISS
- FGF2: involved in, ISS
- A3RL34: involved in, ISS
- TGFB1: involved in, ISS

positive regulation of G protein-coupled receptor signaling pathway (biological process, GO:0045745)
- C3: involved in, ISS

positive regulation of GTPase activity (biological process, GO:0043547)
- Thy-1: involved in, ISS

positive regulation of MAPK cascade (biological process, GO:0043410)
- IGF1: involved in, ISS
- ADRA1A: involved in, ISS
- ADRB3: involved in, ISS
- Adrb2: involved in, ISS
- SOD1: acts upstream of or within, ISS

positive regulation of SMAD protein signal transduction (biological process, GO:0060391)
- TGFB2: involved in, ISS
- BMP2: involved in, ISS
- TGFB1: involved in, ISS

positive regulation of T cell activation (biological process, GO:0050870)
- Thy-1: involved in, ISS

positive regulation of T cell mediated cytotoxicity (biological process, GO:0001916)
- FADD: involved in, ISS

positive regulation of T-helper 1 cell cytokine production (biological process, GO:2000556)
- IL1B: involved in, ISS

positive regulation of TOR signaling (biological process, GO:0032008)
- FLCN: involved in, ISS
- GAS6: involved in, ISS

positive regulation of activated T cell proliferation (biological process, GO:0042104)
- FADD: involved in, ISS

positive regulation of adaptive immune response (biological process, GO:0002821)
- FADD: involved in, ISS

positive regulation of adenosine receptor signaling pathway (biological process, GO:0060168)
- ACP3: involved in, ISS

positive regulation of adenylate cyclase activity (biological process, GO:0045762)
- CACNA1C: involved in, ISS

positive regulation of amyloid-beta clearance (biological process, GO:1900223)
- APOE: involved in, ISS

positive regulation of angiogenesis (biological process, GO:0045766)
- RAMP2: involved in, ISS
- GRN: involved in, ISS
- VEGFA: involved in, ISS
- FGF2: involved in, ISS

positive regulation of apoptotic process (biological process, GO:0043065)
- TP53: involved in, ISS
- FLCN: involved in, ISS
- BMP2: involved in, ISS
- BAX: involved in, ISS
- TNF: involved in, ISS
- MLLT11: involved in, ISS

positive regulation of aspartic-type peptidase activity (biological process, GO:1905247)
- GRN: involved in, ISS

positive regulation of autophagosome maturation (biological process, GO:1901098)
- Adrb2: involved in, ISS

positive regulation of axon extension involved in axon guidance (biological process, GO:0048842)
- MEGF8: involved in, ISS (occurs in trigeminal nerve; occurs in dorsal root ganglion; occurs in radial nerve; occurs in vagus nerve)

positive regulation of axon regeneration (biological process, GO:0048680)
- GRN: involved in, ISS

positive regulation of behavioral fear response (biological process, GO:2000987)
- GRP: involved in, ISS

positive regulation of bicellular tight junction assembly (biological process, GO:1903348)
- RAC1: involved in, ISS

positive regulation of blood vessel endothelial cell migration (biological process, GO:0043536)
- TGFB1: involved in, ISS
- FGF2: involved in, ISS

positive regulation of bone mineralization (biological process, GO:0030501)
- BMP2: involved in, ISS

positive regulation of bone mineralization involved in bone maturation (biological process, GO:1900159)
- BMP2: involved in, ISS

positive regulation of bone resorption (biological process, GO:0045780)
- Fcgr3a: involved in, ISS

positive regulation of canonical NF-kappaB signal transduction (biological process, GO:0043123)
- GAPDH: involved in, ISS
- A3RL34: involved in, ISS

positive regulation of cardiac muscle cell apoptotic process (biological process, GO:0010666)
- Adrb2: involved in, ISS

positive regulation of cardiac muscle cell contraction (biological process, GO:0106134)
- Adrb2: involved in, ISS

positive regulation of cardiac muscle hypertrophy (biological process, GO:0010613)
- ADRA1A: involved in, ISS

positive regulation of cardioblast differentiation (biological process, GO:0051891)
- TGFB2: involved in, ISS

positive regulation of cartilage development (biological process, GO:0061036)
- BMP2: involved in, ISS
- BMPR1B: involved in, ISS

positive regulation of cell adhesion (biological process, GO:0045785)
- TFE3: involved in, ISS

positive regulation of cell adhesion mediated by integrin (biological process, GO:0033630)
- TGFB2: involved in, ISS

positive regulation of cell division (biological process, GO:0051781)
- A3RL34: involved in, ISS

positive regulation of cell migration (biological process, GO:0030335)
- TGFB1: involved in, ISS

positive regulation of cell migration involved in sprouting angiogenesis (biological process, GO:0090050)
- FGF2: involved in, ISS

positive regulation of cell population proliferation (biological process, GO:0008284)
- IGF1: involved in, ISS
- TGFB2: involved in, ISS
- TGFB1: involved in, ISS
- GRN: involved in, ISS
- IGF2: involved in, ISS
- A3RL34: involved in, ISS

positive regulation of chemotaxis (biological process, GO:0050921)
- TGFB1: involved in, ISS

positive regulation of cholesterol efflux (biological process, GO:0010875)
- APOA1: involved in, ISS

positive regulation of collagen biosynthetic process (biological process, GO:0032967)
- TGFB1: involved in, ISS

positive regulation of cytokine production (biological process, GO:0001819)
- IL10: involved in, ISS
- SOD1: involved in, ISS
- A3RL34: involved in, ISS

positive regulation of cytokine-mediated signaling pathway (biological process, GO:0001961)
- GAS6: involved in, ISS

Organism: Cavia porcellus
